Organism: Homo sapiens
Source: Harmonizome dataset GO Biological Process Annotations 2015
Set type: biological process

Genes (14):
- CTPS1 (CTP synthase 1)
- CTPS2 (CTP synthase 2)
- NME1 (NME/NM23 nucleoside diphosphate kinase 1)
- NME3 (NME/NM23 nucleoside diphosphate kinase 3)
- NME4 (NME/NM23 nucleoside diphosphate kinase 4)
- NME5 (NME/NM23 family member 5)
- NME6 (NME/NM23 nucleoside diphosphate kinase 6)
- NME7 (NME/NM23 family member 7)
- NME8 (NME/NM23 family member 8)
- NME9 (NME/NM23 family member 9)
- RP2 (RP2 activator of ARL3 GTPase)
- UCK1 (uridine-cytidine kinase 1)
- UCK2 (uridine-cytidine kinase 2)
- UCKL1 (uridine-cytidine kinase 1 like 1)

Set: ctp biosynthetic process
The chemical reactions and pathways resulting in the formation of CTP, cytidine 5'-triphosphate. (Gene Ontology, GO_0006241)
Link: http://amigo.geneontology.org/amigo/term/GO:0006241
